Organism: Danio rerio
Source: ZFIN single-gene phenotypes, by affected structure or process
Aspect: zebrafish anatomy

Genes whose perturbation gives this phenotype (73):
- kalrna (kalirin RhoGEF kinase a): (has fewer parts of type neutrophil) WT + MO1-kalrna ZDB-PUB-140712-11; (has fewer parts of type hematopoietic stem cell) WT + MO1-kalrna ZDB-PUB-140712-11
- meis1b (Meis homeobox 1 b): (macrophage decreased amount) y1Tg + MO1-meis1b ZDB-PUB-101108-31; (neutrophil decreased amount) WT + MO1-meis1b ZDB-PUB-101108-31
- kif1b (kinesin family member 1B): (has fewer parts of type macrophage) WT + MO4-kif1b ZDB-PUB-140712-11
- ptpn6 (protein tyrosine phosphatase non-receptor type 6): (lacks all parts of type leukocyte) WT + MO1-ptpn6 ZDB-PUB-130131-13
- cxcr1 (C-X-C motif chemokine receptor 1): (has fewer parts of type neutrophil) WT + MO1-cxcr1 ZDB-PUB-130403-1
- cdx4 (caudal type homeobox 4): (decreased amount) sd2Tg + MO1-cdx4 ZDB-PUB-160603-3
- gata1a (GATA binding protein 1a): (decreased amount) gata1a<m651/m651> ZDB-PUB-220419-12; (mislocalised) AB + MO1-gata1a ZDB-PUB-151030-7
- aida (axin interactor, dorsalization associated): (decreased size) WT + MO1-aida ZDB-PUB-070813-12
- csf1ra (colony stimulating factor 1 receptor, a): (macrophage decreased amount) csf1ra<j4blue/j4blue>; w200Tg ZDB-PUB-150711-2
- ddx46 (DEAD-box helicase 46): (hematopoietic stem cell decreased amount) ddx46<hi2137Tg/hi2137Tg> ZDB-PUB-130605-3
- npc1 (Niemann-Pick disease, type C1): (thrombocyte decreased amount) la2Tg + MO1-npc1 ZDB-PUB-121005-16; (thrombocyte absent) la2Tg + MO1-npc1 ZDB-PUB-121005-16
- sparc (secreted protein, acidic, cysteine-rich (osteonectin)): (decreased amount) AB + MO3-sparc ZDB-PUB-121206-1
- kdm1a (lysine demethylase 1a): (decreased amount) kdm1a<it627/it627> (AB) ZDB-PUB-151030-7
- irf8 (interferon regulatory factor 8): (macrophage absent) irf8<st95/st95>; gl22Tg ZDB-PUB-150124-3; (macrophage decreased amount) irf8<st95/st95>; gl22Tg ZDB-PUB-150124-3; (cell death increased process quality) irf8<st95/st95>; zf149Tg ZDB-PUB-150124-3
- nampt1 (nicotinamide phosphoribosyltransferase 1): (hematopoietic stem cell decreased amount) cz3331Tg + MO1-nampt1 ZDB-PUB-190802-2
- mfn2 (mitofusin 2): (has fewer parts of type hematopoietic stem cell) WT + MO2-mfn2 ZDB-PUB-140712-11; (has fewer parts of type neutrophil) WT + MO2-mfn2 ZDB-PUB-140712-11
- lrrc8aa (leucine rich repeat containing 8 VRAC subunit Aa): (increased accumulation post-vent region) AB + MO3-lrrc8aa ZDB-PUB-200118-1
- lrrc8ab (leucine rich repeat containing 8 VRAC subunit Ab): (increased accumulation post-vent region) AB + MO1-lrrc8ab ZDB-PUB-200118-1
- bmpr1aa (bone morphogenetic protein receptor type 1Aa): (decreased size) bmpr1aa<hu4087/hu4087> ZDB-PUB-111025-3
- sae1 (SUMO1 activating enzyme subunit 1): (hematopoietic stem cell decreased amount) sae1<hkz5/hkz5>; la2Tg ZDB-PUB-121121-32
- ezh2 (enhancer of zeste 2 polycomb repressive complex 2 subunit): (decreased amount) ezh2<sa1199/sa1199> ZDB-PUB-180223-19; (decreased distribution) ezh2<sa1199/sa1199>; nz117Tg ZDB-PUB-180223-19; (decreased distribution) ezh2<sa1199/sa1199>; sd2Tg ZDB-PUB-180223-19; 1 more
- chrd (chordin): (increased amount) chrd<tt250/tt250> ZDB-PUB-220419-12; (increased amount) chrd<tm84/tm84> ZDB-PUB-200708-28; (size) WT + MO1-chrd ZDB-PUB-150530-3; 4 more
- drc9 (dynein regulatory complex subunit 9): (disorganized) WT + MO1-drc9 ZDB-PUB-140513-54; (decreased size) WT + MO1-drc9 ZDB-PUB-140513-54
- brf1a (BRF1 general transcription factor IIIB subunit a): (has fewer parts of type neutrophil) WT + MO1-brf1a ZDB-PUB-140712-11
- kalrnb (kalirin RhoGEF kinase b): (has fewer parts of type neutrophil) WT + MO1-kalrnb ZDB-PUB-140712-11; (has fewer parts of type hematopoietic stem cell) WT + MO1-kalrnb ZDB-PUB-140712-11
- lyn (LYN proto-oncogene, Src family tyrosine kinase): (neutrophil increased amount) AB + MO1-lyn ZDB-PUB-111129-4; (neutrophil increased amount) AB + MO2-lyn ZDB-PUB-111129-4
- smad1 (SMAD family member 1): (has extra parts of type erythroid lineage cell) WT + MO3-smad1 ZDB-PUB-140410-10; (morphology) WT + MO3-smad1 ZDB-PUB-140410-10
- klf6a (KLF transcription factor 6a): (cell population proliferation decreased process quality) sd2Tg + MO1-klf6a ZDB-PUB-150528-4; (cell cycle process quality) sd2Tg + MO1-klf6a ZDB-PUB-150528-4
- trim33 (tripartite motif containing 33): (lacks all parts of type erythroid progenitor cell) trim33<t30813/t30813> (TU) ZDB-PUB-170721-7; (apoptotic process increased occurrence) trim33<t30813/t30813> (TU) ZDB-PUB-170721-7; (absent) trim33<tg234/tg234> ZDB-PUB-220419-12
- camk4 (calcium/calmodulin dependent protein kinase IV): (decreased size) WT + MO1-camk4 ZDB-PUB-140513-54
- drll.3 (draculin-like, tandem duplicate 3): (edematous) y1Tg + MO1-drll.3 ZDB-PUB-140724-10
- sf3b1 (splicing factor 3b, subunit 1): (myeloid cell decreased amount) sf3b1<hi3394aTg/hi3394aTg> ZDB-PUB-160605-2
- rcor1 (REST corepressor 1): (has extra parts of type hematopoietic stem cell) WT + MO2-rcor1 ZDB-PUB-140712-11; (has fewer parts of type neutrophil) WT + MO2-rcor1 ZDB-PUB-140712-11
- med12 (mediator complex subunit 12): (aplastic) med12<gl10/gl10> ZDB-PUB-110914-17
- tjp3 (tight junction protein 3): (increased size) AB + MO1-tjp3 ZDB-PUB-080228-10; (increased size) AB + MO2-tjp3 ZDB-PUB-080228-10
- sod2 (superoxide dismutase 2, mitochondrial): (macrophage decreased amount) AB + MO1-sod2 ZDB-PUB-141112-3; (neutrophil decreased amount) i114Tg + MO1-sod2 ZDB-PUB-141112-3
- kri1 (KRI1 homolog): (autophagosome increased amount) kri1<cas002/cas002> ZDB-PUB-150704-3; (hematopoietic stem cell decreased amount) kri1<cas002/cas002> ZDB-PUB-150704-3
- myb (MYB proto-oncogene, transcription factor): (erythroid lineage cell decreased amount) myb<t25127/t25127> ZDB-PUB-100910-45
- ak2 (adenylate kinase 2): (apoptotic process increased process quality) ak2<hg14/hg14> ZDB-PUB-150708-3; (apoptotic process increased process quality) ak2<hg16/hg16> ZDB-PUB-150708-3; (apoptotic process increased process quality) EKW + MO1-ak2 ZDB-PUB-150708-3; 2 more
- usb1 (U6 snRNA biogenesis 1): (neutrophil decreased amount) uwm1Tg + MO1-usb1 ZDB-PUB-150408-8; (neutrophil decreased amount) uwm1Tg + MO2-usb1 ZDB-PUB-150408-8
- ddx18 (DEAD-box helicase 18): (hematopoietic stem cell decreased amount) ddx18<hi1727Tg/hi1727Tg> ZDB-PUB-110613-24
- cisha (cytokine inducible SH2 containing protein a): (distended) WT + MO2-cisha ZDB-PUB-140520-13
- fer (fer tyrosine kinase): (increased distribution) AB + MO3-fer ZDB-PUB-171124-4
- eng (endoglin): (decreased distribution) WT + MO1-eng ZDB-PUB-190509-3
- pbx1a (pre-B-cell leukemia homeobox 1a): (neutrophil decreased amount) WT + MO3-pbx1a ZDB-PUB-101108-31
- gata2a (GATA binding protein 2a): (myeloid cell decreased amount) gata2a<um27/um27> ZDB-PUB-211001-5; (granulocyte decreased amount) gata2a<um27/um27> ZDB-PUB-211001-5
- wasla (WASP like actin nucleation promoting factor a): (has fewer parts of type macrophage) WT + MO1-wasla ZDB-PUB-140712-11
- socs1a (suppressor of cytokine signaling 1a): (distended) WT + MO1-socs1a ZDB-PUB-110425-8; (distended) WT + MO2-socs1a ZDB-PUB-110425-8
- taf3 (TAF3 RNA polymerase II, TATA box binding protein (TBP)-associated facto): (erythroid lineage cell decreased amount) sd2Tg + MO1-taf3 ZDB-PUB-090929-8
- smoc2 (SPARC related modular calcium binding 2): (increased size) WT + MO4-tp53 + MO6-smoc2 ZDB-PUB-140722-8; (increased size) WT + MO4-tp53 + MO5-smoc2 ZDB-PUB-140722-8
- rad51 (RAD51 recombinase): (hepatoblast apoptotic process increased occurrence) rad51<sa23805/sa23805> ZDB-PUB-170518-5; (hematopoietic stem cell proliferation decreased rate) rad51<sa23805/sa23805> ZDB-PUB-170518-5
- satb1b (SATB homeobox 1b): (has fewer parts of type neutrophil) WT + MO1-satb1b ZDB-PUB-140712-11
- cfap251 (cilia and flagella associated protein 251): (has fewer parts of type neutrophil) WT + MO1-cfap251 ZDB-PUB-140712-11
- tbl3 (transducin beta like 3): (has fewer parts of type hematopoietic stem cell) la2Tg + MO1-tbl3 ZDB-PUB-120605-3; (has fewer parts of type hematopoietic stem cell) la2Tg + MO2-tbl3 ZDB-PUB-120605-3
- ddx41 (DEAD-box helicase 41): (increased amount) ddx41<sa14887/sa14887> ZDB-PUB-210326-7
- tbx16 (T-box transcription factor 16): (absent) tbx16<b104/b104> ZDB-PUB-220419-12
- frem2b (FRAS1 related extracellular matrix 2b): (blistered) WT + MO1-frem2b ZDB-PUB-100427-24
- rnf4 (ring finger protein 4): (granulocyte decreased amount) rnf4<rj108/rj108> ZDB-PUB-180418-6
- waslb (WASP like actin nucleation promoting factor b): (has fewer parts of type hematopoietic stem cell) WT + MO1-waslb ZDB-PUB-140712-11
- ube2ib (ubiquitin-conjugating enzyme E2Ib): (hematopoietic stem cell decreased amount) WT + MO1-ube2ib ZDB-PUB-121121-32
- fras1 (Fraser extracellular matrix complex subunit 1): (blistered) fras1<tm95b/tm95b> ZDB-PUB-100427-24
- nol9 (nucleolar protein 9): (nucleate erythrocyte decreased amount) nol9<sa1022/sa1022> ZDB-PUB-151202-3
- psmd13 (proteasome 26S subunit, non-ATPase 13): (has fewer parts of type hematopoietic stem cell) WT + MO1-psmd13 ZDB-PUB-140712-11; (has fewer parts of type neutrophil) WT + MO1-psmd13 ZDB-PUB-140712-11
- csf3b (colony stimulating factor 3 (granulocyte) b): (neutrophil decreased amount) i114Tg; zf106Tg + MO1-csf3b + MO2-csf3b ZDB-PUB-140604-5
- nfil3 (nuclear factor, interleukin 3 regulated): (has fewer parts of type myeloid cell) zdf11Tg + MO1-nfil3 ZDB-PUB-120510-5
- gna13b (G protein subunit alpha 13b): (apoptotic process increased occurrence) WT + MO2-gna13b ZDB-PUB-101201-39
- sirt2 (sirtuin 2 (silent mating type information regulation 2, homolog) 2 (S. cerevisiae)): (hematopoietic stem cell decreased amount) cz3331Tg + MO2-sirt2 ZDB-PUB-190802-2
- spi1a (Spi-1 proto-oncogene a): (lacks parts or has fewer parts of type macrophage) WT + MO2-spi1a ZDB-PUB-090112-17; (lacks parts or has fewer parts of type granulocyte) WT + MO2-spi1a ZDB-PUB-090112-17
- cxcr2 (C-X-C motif chemokine receptor 2): (has extra parts of type neutrophil) WT + MO1-cxcr2 ZDB-PUB-130403-1
- pdia5 (protein disulfide isomerase family A, member 5): (has fewer parts of type hematopoietic stem cell) WT + MO1-pdia5 ZDB-PUB-140712-11; (has fewer parts of type neutrophil) WT + MO1-pdia5 ZDB-PUB-140712-11
- runx1 (RUNX family transcription factor 1): (hematopoietic multipotent progenitor cell absent) WT + MO2-runx1 + MO3-runx1 ZDB-PUB-090204-17; (myeloid cell decreased amount) runx1<hg1/hg1> ZDB-PUB-090204-17; (myeloid cell absent) runx1<hg1/hg1> ZDB-PUB-090204-17; 1 more
- spi1b (Spi-1 proto-oncogene b): (macrophage decreased amount) WT + MO1-spi1b ZDB-PUB-151001-7; (lacks parts or has fewer parts of type macrophage) WT + MO1-spi1b ZDB-PUB-090112-17; (lacks parts or has fewer parts of type granulocyte) WT + MO1-spi1b ZDB-PUB-090112-17; 1 more
- hemgn (hemogen): (apoptotic process increased occurrence) hemgn<nuz2/+> ZDB-PUB-180814-1

Phenotype: blood island
Nests of developing blood cells arising late in the segmentation period from the intermediate mass, and located in the anterior-ventral tail, just posterior to the yolk extension.
Identifier: ZFA:0000094
Synonyms: blood islands; posterior ICM
Parent terms: is a anatomical entity; is a portion of tissue; part of intermediate cell mass of mesoderm
